Organism: Mus musculus
Source: MSigDB 2026.2.Mm, GO biological process

Members (852):
4930550C14Rik, 5430402P08Rik, Abca2, Abca7, Abhd17a, Abhd8, Abi3, Acaa2, Acd, Ace, Acp4, Actr3, Acvrl1, Adam17, Adck1, Adcy6, Add1, Add2, Add3, Adipoq, Adtrp, Aida, Akain1, Akt1, Amigo3,
Anapc15, Angptl3, Angptl4, Ank3, Ankrd13a, Ankrd13b, Ankrd13d, Ankrd27, Anp32a, Antxr1, Anxa2, Apc, Apc2, Apoa1, Apoa2, Apoa4, Apoc1, Apoc2, Apoc3, Apod, Apoe, Apom, App, Appl1, Arap1,
Arf6, Arfgef1, Arhgap24, Arhgap28, Arhgap33os, Arhgap4, Arhgap44, Arhgap6, Arhgef15, Arhgef18, Arhgef2, Arhgef7, Arpc2, Arpin, Arrb2, Atg3, Atg5, Atg7, Atm, Atrx, Atxn2, Atxn7, Aurkb, Avil, B2m,
Bag5, Bak1, Baz1b, Bbof1, Bbs4, Bcl11a, Bcl2l1, Bcl2l2, Becn1, Birc2, Birc5, Bmerb1, Bmp4, Bmp6, Bmp7, Bnip3, Bok, Bub1, Bub1b, Bub3, Camsap1, Camsap2, Camsap3, Capg, Capn1,
Capn2, Capza1, Capza1b, Capza2, Capza3, Capzb, Carm1, Carmil1, Carmil2, Cav1, Cav3, Cbfa2t2, Cbln1, Ccdc88c, Ccl21a, Ccnb1, Ccnf, Ccp110, Ccr5, Cd300a, Cd300lf, Cd38, Cd47, Cdc20, Cdc42,
Cdca8, Cdh1, Cdh5, Cdk10, Cdk5, Cdk5rap2, Cdkl3, Cenatac, Cenpe, Cep128, Cep192, Cep97, Cers2, Cfl1, Cflar, Cgnl1, Ch25h, Chadl, Chek1, Cib1, Cit, Ckap2, Ckap2l, Ckmt1, Clasp1,
Clasp2, Cldn7, Clec16a, Clip3, Clstn3, Clu, Cnn2, Coro1a, Coro1b, Coro1c, Coro2b, Cptp, Cracd, Crbn, Crmp1, Cryab, Csk, Csnk1a1, Cspg4, Cst3, Ctc1, Ctnna2, Ctnnbip1, Ctps1, Cul5,
Cxcl10, Cyrib, Cyth2, D130043K22Rik, Dab1, Dab2, Dact1, Dbn1, Dcp2, Ddx3x, Dennd5a, Dguok, Diaph1, Diaph2, Diaph3, Dip2b, Dkk1, Dlc1, Dlg4, Dmrt1, Dmtn, Dnai3, Dnaja4, Dnajb1, Dnajb2,
Dnajb6, Dnajb8, Dnajc15, Dnm1l, Dnm2, Dnm3, Dnmt3l, Dpp4, Dpysl3, Dpysl5, Draxin, Dtnbp1, Dusp1, Dusp22, Dync1i2, Dync1li1, Dyrk1a, Dysf, E130311K13Rik, Efemp1, Efna1, Efnb2, Efnb3, Ehmt2, Eif4ebp1,
Elane, Emilin1, Eml2, Eml4, Ep300, Epha3, Epha4, Epha7, Ephb2, Eps8, Ercc1, Ercc4, Eri1, Eri2, Eri3, Espn, Esr1, Evi5l, Evl, Exosc10, F11r, Fam107a, Fam120a, Fap, Fat3,
Fbxl2, Fbxo43, Fbxo5, Fcgr2b, Fez1, Fez2, Fgf13, Fgfr2, Fgfr3, Fhod3, Fignl2, Fkbp4, Flcn, Flii, Flna, Fmr1, Fnip1, Frmd7, Fstl4, Fxn, Fyn, Fzd9, G3bp1, Gak, Gas2l1,
Gas2l2, Gba1, Gclc, Gdi1, Gdi2, Gdpd2, Gen1, Gfap, Gfi1, Ghitm, Glce, Gmfb, Gmfg, Gnl3l, Gorasp1, Gpx1, Grin2b, Grin3a, Grm5, Gsk3a, Gsk3b, Gsn, H2-D1, H2-K1, Haspin,
Hdac2, Hdac6, Hdgfl3, Hes1, Hgf, Higd1a, Hip1r, Hmgb1, Hnrnpa1, Hnrnpu, Hormad1, Hormad2, Hrg, Hsf1, Hspa1a, Hspa1b, Hspa2, Hspa5, Hspa8, Hspg2, Huwe1, Id1, Ier3, Ifi207, Ifnb1,
Ifrd1, Igf1, Igtp, Ik, Ikbkb, Il15ra, Il1b, Il36g, Incenp, Inpp5f, Inpp5j, Inpp5k, Inppl1, Iqschfp, Irak3, Irgm1, Irgm2, Isl1, Itga3, Itgb1, Itgb1bp1, Itm2c, Jam3, Jmjd6, Kank1,
Kank2, Kank3, Kank4, Kat2a, Kat2b, Katna1, Katnb1, Kdm1a, Khdc3, Kif14, Kif24, Kifc1, Klhl22, Kmt2a, Knl1, Kntc1, Kremen1, L3mbtl3, Lamp2, Lcmt1, Ldlr, Lefty1, Lgals1, Lgals3, Lif,
Lima1, Limk2, Lmna, Lmo4, Lmod1, Lmod2, Lmod3, Lpar1, Lrig2, Lrp1, Lrp4, Lrpap1, Lrrk2, Lrrtm1, Lrrtm2, Lrsam1, Luzp1, Mad1l1, Mad2l1, Mad2l1bp, Mag, Mak, Map1a, Map1b, Map2,
Map3k1, Map3k7, Map4k4, Map6d1, Mapre1, Mapt, Marchf7, Mbp, Mcrs1, Mctp1, Mdga1, Mdga2, Mdm1, Mdm2, Mefv, Met, Mfn1, Mfn2, Mgarp, Mid1, Mid1ip1, Minar1, Mkks, Mmp14, Mphosph9,
Mpv17l, Mt3, Mtbp, Mtfp1, Mtm1, Mtmr2, Mtor, Mtpn, Mul1, Myadm, Mylip, Myoc, Naa10, Nanos2, Nat10, Nav3, Nbdy, Nbn, Ndc80, Necab2, Negr1, Neo1, Neu3, Neu4, Neurod2,
Nfatc4, Nfe2, Ngef, Ngfr, Nlgn1, Nlgn3, Nlrc3, Nme6, Noc4l, Nol3, Nop53, Notch1, Npm1, Nr1h2, Nr1h3, Nr1h4, Nr2f1, Nrp1, Nrxn1, Ntm, Ntn1, Nubp1, Nuf2, Nupr1, Oaz3,
Odf2l, Ogt, Oma1, Opa1, Oprd1, Osm, Pacsin1, Pacsin2, Pacsin3, Padi4, Pafah1b1, Pak2, Paqr3, Park7, Parl, Parp1, Patl2, Pcsk9, Pecam1, Per2, Pex5, Pfdn1, Pfdn2, Pfdn4, Pfdn5,
Pfdn6, Pfn1, Pfn2, Pgrmc1, Phf2, Phf23, Phf8, Phldb2, Picalm, Pick1, Pif1, Pik3ca, Pik3r1, Pink1, Pinx1, Pip4p2, Plekhh2, Plk1, Plscr1, Plxna3, Plxnb3, Pml, Pmp22, Pot1a, Pot1b,
Pparg, Ppargc1a, Ppfia1, Ppif, Ppp1r9a, Ppp3ca, Prag1, Prap1, Prelid1, Prkcd, Prkcsh, Prkcz, Prkn, Prnp, Prom2, Prpf4b, Prrt2, Prtn3, Psen1, Psen2, Psmd10, Psmg2, Pten, Ptger4, Ptk2,
Ptn, Ptpn1, Ptpn13, Ptpn9, Ptprf, Ptprg, Ptprs, Ptprz1, Rab10, Rab29, Rab3ip, Rab40b, Rab40c, Rabgef1, Rack1, Rad1, Rad21, Rad50, Raf1, Rap1gap, Rap1gap2, Rapgef2, Rapgef3, Rbm14, Rbpj,
Rcc2, Rdx, Reck, Recql4, Rgma, Rhoa, Rhpn1, Rhpn2, Rin3, Riok3, Rit2, Rlf, Rnf6, Rnf7, Rnf7l, Robo1, Rock1, Rock2, Rp1, Rpl10, Rpl10a, Rpl11, Rpl12, Rpl13, Rpl13a,
Rpl14, Rpl15, Rpl17, Rpl18, Rpl18a, Rpl19, Rpl21, Rpl23, Rpl23a, Rpl24, Rpl26, Rpl27, Rpl27a, Rpl28, Rpl29, Rpl30, Rpl31, Rpl32, Rpl34, Rpl35, Rpl35a, Rpl36, Rpl36a, Rpl37, Rpl37a,
Rpl38, Rpl39, Rpl3l, Rpl4, Rpl41, Rpl5, Rpl6, Rpl7, Rpl7a, Rpl8, Rpl9, Rplp0, Rplp1, Rplp2, Rps6, Rps6ka2, Rtca, Rtel1, Rtn4, Rtn4r, Rtn4rl1, Rtn4rl2, Rubcn, Rufy3, Runx1t1,
Ryk, S1pr1, Sacs, Samd1, Scaf4, Scaf8, Scamp5, Scfd1, Scin, Sdcbp, Sec22b, Sema3a, Sema3f, Sema3g, Sema4f, Sema5a, Sema6c, Sema6d, Setmar, Sez6, Sftpd, Sgk1, Sh3gl3, Shank1, Shank3,
Shroom2, Siglece, Sirpa, Sirpb1a, Sirpb1b, Sirpb1c, Sirt2, Ska1, Ska3, Slc25a5, Slc35f6, Slit1, Slit2, Slx4, Smad4, Smarca5, Smcr8, Smg6, Snapin, Snca, Snph, Snx3, Snx33, Sorl1, Sost,
Sox9, Spart, Spc24, Spc25, Spdl1, Specc1l, Spef1, Spock1, Spry2, Src, Ssh1, Ssh2, Ssh3, Stap1, Stat1, Stmn1, Stmn2, Stmn3, Stn1, Stx1b, Stxbp1, Styxl1, Svil, Svip, Swap70,
Syna, Synb, Syngap1, Syt11, Syt4, Tacstd2, Taok1, Tbc1d30, Tbc1d4, Tbc1d7, Tbcd, Tbx6, Tchp, Ten1, Tent4b, Terf1, Terf2, Terf2ip, Tesk1, Tex14, Tfip11, Tfrc, Tgfb1, Tgfbr3, Thoc2,
Thra, Thy1, Timp3, Tinf2, Tjp1, Tlr2, Tlx2, Tmc8, Tmeff2, Tmem14a, Tmem182, Tmem39a, Tmem67, Tmod1, Tmod2, Tmod3, Tmod4, Tmsb15b2, Tmsb4x, Tnf, Tnfrsf1a, Tnfrsf1b, Tnks, Tnks2, Tnr,
Tom1l1, Tom1l2, Tpm1, Tpr, Tpx2, Traf3ip1, Trak2, Trem2, Triap1, Trim11, Trim30a, Trim31, Trim32, Trim37, Trim46, Trim54, Trim65, Trim9, Trip13, Trir, Trp53, Trpc5, Trpc6, Trpv1, Trpv4,
Tsc1, Tsc2, Tsku, Ttbk2, Ttk, Tubb4a, Twf1, Twf2, Uba52, Ube3a, Ubqln2, Ubqln4, Ulk1, Ulk2, Unc119, Usp10, Usp44, Usp9x, Vat1, Vbp1, Vdac2, Vegfa, Vil1, Vill, Vim,
Vps35, Wapl, Was, Wasf2, Wasl, Wdr44, Wdr47, Wdr54, Wnt3, Wnt3a, Wnt5a, Xaf1, Xrcc3, Xrcc5, Xylt1, Yap1, Ywhah, Zdhhc12, Zfp207, Zfp296, Zfp365, Zfp827, Zfy2, Znfx1, Zw10,
Zwilch, Zwint

Gene set: GOBP_NEGATIVE_REGULATION_OF_CELLULAR_COMPONENT_ORGANIZATION
negative regulation of cellular component organization
Exact source: GO:0051129
